Organism: Homo sapiens
Source: Harmonizome dataset GeneRIF Biological Term Annotations
Set type: biological term
Association: gene-biological term associations from literature-supported statements describing functions of genes
Measurement: association by literature curation

Genes (67):
CST3, CTSL, APOA1, MYH7, KRAS, KCNS3, BAG1, CDKN1B, LTF, CTSS, NPY, IGF1, CAV1, IGFBP3, DPYD, NOTCH1, MMP1, MUL1, COL3A1, TIMP1, INHA, PKD1, COL1A2, MFRP, BAX,
AMH, CACNA1C, NF2, DCN, SLC4A1, PRSS56, CRP, LTBP4, AGTR2, INHBB, SNCA, DMC1, TYMS, CCL2, BMP4, BMPR1B, APOB, CAT, VEGFA, MACROD1, RAD51, IL17A, ADIPOQ, MAP1LC3A, LPL,
HIF1A, LEP, CP, MPO, APOH, BSG, AGER, AOC3, CKAP4, IGFBP1, HGF, TNFRSF8, TIMP2, RETN, STAT3, MMP2, ADRB2

Gene list: diameter
